Organism: Homo sapiens
Source: Gene Ontology annotations
Aspect: biological process
Evidence codes: EXP inferred from experiment; IBA biological aspect of ancestor; IDA direct assay; IEA electronic annotation; IMP mutant phenotype

Genes annotated directly (16):
- EPOP (elongin BC and polycomb repressive complex 2 associated protein): involved in, IEA
- USP15 (ubiquitin specific peptidase 15): involved in, IDA PMID:24526689; IBA
- CDK9 (cyclin dependent kinase 9): involved in, IDA PMID:19844166
- SART3 (spliceosome associated factor 3, U4/U6 recycling protein): involved in, IDA PMID:24526689
- SUPT6H (SPT6 homolog, histone chaperone and transcription elongation factor): involved in, IMP PMID:23503590; IEA
- GLYR1 (glyoxylate reductase 1 homolog): involved in, IDA PMID:29759984; IBA
- HIRA (histone cell cycle regulator): involved in, IDA PMID:14718166
- SSRP1 (structure specific recognition protein 1): involved in, IDA PMID:12934006
- ASF1B (anti-silencing function 1B histone chaperone): involved in, IDA PMID:14718166; IEA
- ASF1A (anti-silencing function 1A histone chaperone): involved in, IDA PMID:14718166; IEA
- SUPT16H: involved in, IDA PMID:12934006; IDA PMID:9489704; IBA
- ZMYND11 (zinc finger MYND-type containing 11): involved in, EXP PMID:24590075; IBA
- BRD2 (bromodomain containing 2): involved in, IDA PMID:18406326
- IWS1 (interacts with SUPT6H, CTD assembly factor 1): involved in, IMP PMID:19141475
- SUPT4H1 (SPT4 homolog, DSIF elongation factor subunit): involved in, IEA
- BRD3 (bromodomain containing 3): involved in, IDA PMID:18406326

Complexes and other annotated entities (1):
- FACT complex: involved in, IDA PMID:12934006

GO term: transcription elongation-coupled chromatin remodeling
A chromatin remodeling process that reestablishes the chromatin structure following the passage of RNA polymerase II during transcription elongation, thus preventing cryptic transcription initiation.
Identifier: GO:0140673
Synonyms: co-transcriptional chromatin reassembly; euchromatin maintenance during transcription elongation; maintenance of chromatin integrity during transcription elongation by RNAPII; maintenance of transcriptionally active chromatin during transcription elongation; transcription elongation coupled chromatin remodeling; transcriptional elongation-coupled chromatin remodeling
Parent terms: is a chromatin remodeling; part of transcription elongation by RNA polymerase II
